# pectoral muscle

Organism: Homo sapiens
Source: Harmonizome dataset TISSUES Text-mining Tissue Protein Expression Evidence Scores
Set type: tissue
Association: protein-tissue associations from automated text-mining of biomedical literature
Measurement: association by text-mining

Any of the muscles which connect the ventral walls of the chest with the bones of the upper arm and shoulder and of which there are two on each side of the human body. (BRENDA Tissue and Enzyme Source Ontology, BTO_0000023)

Genes (226):
TTN, MSTN, CS, USP45, CAPN2, TNNT2, PGAM1, MYOM2, GGA1, PGAM2, IGF1, BPGM, TPM1, NEB, GPX4, GPX1, GPX5, MYF6, PDK4, MYOD1, KLHL41, TPM2, HAUS1, MYBPC1, MB,
TLL1, PKLR, TAPT1, CAST, TRAF3IP3, PKM, TPI1, ACHE, TNNT1, GAPDH, MARCHF4, MYH6, GGA2, MYOG, PYGB, PYGL, PYGM, MYF5, INTS6, TLL2, DNAH8, NT5C1A, GGA3, MYL1, FBXO32,
LDHA, CARNS1, PAX7, ACTC1, NT5C3A, HFE, LCORL, CDC42EP3, RBP7, PFKM, CKM, MYL12B, CORT, SOD2, FAF2, GOT2, WDR72, CAT, TNNT3, RERE, HMGN3, TBCC, OGDH, TRAK1, CLMP,
LDHAL6A, SELENOW, LDHB, SPAM1, RPS6KA2, CASQ1, TMBIM4, LDB2, CASQ2, DCN, GHSR, GOT1, PSMC3, GAA, LPL, SELENOT, HK1, MYL3, OLFML3, ZFPM1, CTSB, KPNA3, MYL2, FBXO11, INS,
PGK1, APOA1, ALDOA, SELENOK, PRKACB, SIX4, LDHAL6B, BCO1, PPARGC1A, ASB2, CKMT1A, PHKA2, EIF3E, PNPLA2, PRKAG3, CKMT2, MUSTN1, CPSF3, WAC, PIK3C2A, FAT2, CKMT1B, CAPN3, CTSS, ISX,
GHR, CHRFAM7A, IDH2, C12orf57, PLIN1, FAT4, RCN1, FKBP9, WNT9A, MSC, CTSH, GSR, RAB3D, RPL29, TSNAX, CHN1, CKB, DNPH1, SIAE, CD6, MIR107, SELENON, RPS6, FADS2, DSTN,
HADH, DTYMK, TEF, CUTA, PLIN2, FASN, NT5C2, ACTB, SHD, NFIL3, GPX3, ATP1A4, ACYP1, ELSPBP1, GGT1, ACTG1, ALB, ACYP2, IGFBP2, LDHC, CTSD, VPREB1, SGCE, SLC45A2, DHRS2,
AMPD3, ALDOC, OXCT1, HAO2, HAO1, FST, SNRPA, ALDOB, ODC1, NR2F1, RYR1, SEPSECS, FANCB, SREBF1, CD2, SYNM, ENO1, KIF21A, PLIN3, ACAA1, MYH2, MYH1, GAS1, FABP3, KNL1,
CPM, EEF2, LAMC2, METTL13, BDH1, MRPL58, PGR, CBR1, G6PD, CPT2, ATP1A1, MGAM, SLC25A19, ALPG, TADA3, ALPL, ALPP, MTRR, NCS1, B3GALT6, MGST1, PPARG, TERF2, CA5B, POU1F1,
FLNA
